Organism: Mus musculus
Source: miEAA, miRPathDB GO Molecular function mature

microRNAs (1):
mmu-miR-133b-3p

microRNA set: complement component C1q binding
